medial geniculate complex, right
Homo sapiens, Harmonizome dataset Allen Brain Atlas Adult Human Brain Tissue Gene Expression Profiles

Set type: tissue
Association: gene-tissue associations by differential expression of gene across tissues
Measurement: gene expression by microarray

High expression (1636):
TRAPPC3, PSMA2, ZNHIT3, ANKRD2, REEP6, C22orf39, EIF3K, FLJ37035, MRPL18, RTCB, GABARAPL2, SENP2, RPL23AP7, PMPCB, LOC390282, PRMT1, TRADD, ALKBH2, YIPF6, RAB5IF, KLRC2, RABGGTB, EPRS1, MAGED2, CYB561A3,
GRHPR, MYL3, NCBP2AS2, EIF3F, SRP68, LOC342541, LSM4, SDF2, NIT1, TMEM213, PLD4, RPS10P7, SKIC8, CCNQ, EIF3IP1, GIPC1, RPLP0P2, GANAB, TMEM18, AIDA, SNU13, GMPR2, MRPS23, RPA3, LOC402644,
PLLP, MALSU1, MRPL51, CHCHD5, SWI5, IST1, PPIAP26, BTF3P11, NIBAN3, C1QTNF12, ST6GAL1, LOC728327, FAIM2, CTSD, TUBB8, RPL22L1, EXOSC1, ARHGDIB, TBCB, LOC100130746, PSMB6, KLRC1, RPL19, SDHAF2, FUNDC2,
NPPC, CDIPTOSP, RND2, PAAF1, ZBTB8OSP1, LAMTOR5, COX11, NOMO2, MRPL36, SPCS1, DDB1, UBE2D2, TRPC4AP, PSMC1P4, CIAO2A, FNTA, PGD, DIS3L, LAMTOR4, PSMC2, ST13P4, PIGY, NDUFS6, TREM2, LOC643997,
GCSH, LOC344967, LAPTM5, OLFML3, GSTZ1, NDUFAB1, C14orf119, GJA10, SCARF2, LOC442293, RAB5B, COMMD9, ZFPL1, ZFAND2A, CYB561D2, EDARADD, COX6A1, HINT2, PIGK, AMZ2P1, LOC392352, PEX16, SERINC1, GPAA1, SAMM50,
HLA-DRB3, TYMS, BRD7P3, DYNLT2B, LMO7DN, CDC123, CTXN2, HLA-DRB4, ARL2, ALG1L1P, COX14, PNOC, NUDT2, NDUFB6, TTC32, SCAMP3, GATA6, ITGAM, NDUFB2, LOC124685, UNC119, TIPE2, NINJ2, UQCRHP2, PSMA7,
TRAPPC6A, DOHH, KRT10-AS1, TSLIG1, UBXN8, OR11H4, GLI4, MRPS22, VARS1, TMEM126A, UQCRC2, MRPS18C, NIF3L1, TMEM101, MGMT, LOC131055, GTF2A2, PCCB, MDP1, LAPTM4B, NLRC5, CCNDBP1, NDUFS5P7, SLC61A1, SEC22C,
HDAC11, EEF1A1P32, TAF9, NTHL1, ROGDI, HPF1, MRPS24, NDUFAF1, ALOX5AP, TRPT1, DNLZ, RPF2, ANO4, MRPL40, MRPL54, HLA-DRB5, ADSL, MTCH1, ATP5F1B, HLA-DRA, UQCRFS1, OMG, RRAGA, GPX4, PMVK,
SYNGR2, C3, ATP5PDP3, DHRS9, COPZ2, LOC100131785, CD300C, MLYCD, RGS10, LOC100294391, TYW3, HMBS, TMEM147, RPL17P50, SNRPG, MRPS9, COX4I1, ELOF1, COX5A, IL10RB, IFTAP, ANKRD46, REEP4, PSMC6, LOC647030,
SETD9, ACAA1, ANKRD65, PSMB5, ADGRE5, LOC729739, ADPRS, OIP5, ALG5, SPMIP5, NAPSB, SEPTIN7P2, KLRC4, CLEC4A, ZSWIM7, SEC13, SAP18, TXNL4A, LOC644794, ATP5F1A, TIMM17B, ADSS1, METTL23, UQCRC1, TOMM5,
GP9, PMF1, GDI2, PRKAG1, RAB9BP1, NDUFA9, NINJ1, CTSK, TPT1P8, LGALS9, HLA-DPA1, NSMCE1, HSBP1, TAL1, TMEM208, EIF3I, FIS1, LOC554207, MRPL48, RPL29P2, WDR83OS, NDUFS3, TMEM14C, RAD1, STARD10,
AIMP1, IMP3, SCYL3, EMC4, CAPNS2, ZFP64, DHH, UFC1, TBCC, TMED1, ISCU, LINC00852, POM121L12, VAV1, COPS5, TNNT1, XPO6, EMG1, POLR2F, RPS23, DRD4, HSD11B1, ZBTB42, PRELID1P1, COMMD4,
CD9, GSTO1, SNX17, FLJ43681, ZC3HC1, LOC393078, IMP4, PGAM1P5, PCGF5, TUBA1A, NXT2, PHLDA3, NME1, LOC148430, GTF3C3, SLC39A6, COX8A, CYB5D2, TRO, DTNBP1, CHCHD2P6, COX7A2, TMEM186, COA3, ITGB2,
RPSA, YBEY, EIF1P3, CFAP20, TTC36, SNRPEP4, FCGR3A, NDUFA11, DIABLO, PAIP2, DLD, TMEM14B, LOC650157, PFDN5, PFKL, ERGIC3, ALYREF, LINC02694, USP54, RGCC, XRCC6, UBE2S, HLA-DRB1, H3-4, TIMM10B,
SCNM1, MPV17, LSM2, GPR108, SULT1A1, SBDS, ATP5MC1, ENTPD2, SLC22A1, POLR3B, MAP1LC3A, PSMB9, FIBP, EID2, CYP4F2, TCP1P3, NDUFS2, ALG11, WFDC12, RAC1, SARS1, MAGEH1, AQP11, CR2, GMPS,
H3C12, PLEKHB2, SDHD, ATP5MF, PSTK, LPAR2, GPS1, UQCRBP1, SUSD3, LTAP1, SUN2, TRAPPC2L, AVPI1, RNF113B, SNHG15, GPKOW, MRPL27, KCNIP1, EXOC8, ALDOA, NACA4P, ZNF420, RAB4B, CTSL, ATP5PB,
PIN1P1, PRDX5, RPS26, IFT27, AIF1, PSMD14, ISCA2, TRMT112P6, P2RY13, PRPSAP1, FUOM, CHCHD2, EMC8, ENTPD1, MED28, MMRN2, NDUFS8, NQO2, CD300A, CYTL1, LOC100131482, KIZ, SELENOF, TMEM14EP, DYNC1I1,
EEF1A1P9, H3C6, UQCC3, HLA-DOA, TOMM40, CSTF1, LOC100289143, TCFL5, CLUL1, MRFAP1, ATAT1, TMX2, CA5BP1, ATP6V0E2, PARP4, MORF4, NDUFA6, EMC6, DMBX1, SDHB, FCGR1BP, TYROBP, RNF181, HEPH, ATP5MG,
PLSCR5, RPL26L1, TEX264, HYAL2, METTL6, TMEM80, TRAPPC12, DORIP1, CIAO2B, LOC643438, RPS27L, EMC1, GLA, RPS19BP1, PSMD10, ELOVL1, ISCA1, CSNK1A1L, GPR142, NSDHL, RBX1, WDR12, ASPA, NDUFA13, PPT1,
GPR37, EIF3G, GSDME, FUT5, HAGH, MRPS16, L3MBTL4, AGTRAP, LOC341378, ATOX1, CABP2, CMC1, ATP5F1EP2, CHAC1, MRPL57, CZIB, PLPP2, PPIAP31, BET1L, OR8J1, NDUFA12, SNX22, NDUFB4, HAGHL, ACYP1,
TNFRSF8, LSM8, TLR7, CCT6A, LOC401242, LTC4S, CHRDL2, ATP5ME, SLC6A19, MED11, MIR17HG, MIA3, TRUB2, RBM3, RNF214, RPS2P32, RPLP0, GAMT, LAMTOR2, CERCAM, CNPY3, MMADHC, NUDT12, SOAT1, RNH1,
PRDX1, DYNC1I2P1, PSMB8, TPT1P13, FDPS, ADPGK, OR7E91P, ZNF691, GPR34, HHATL, CERS4, ENDOG, ABCA2, OCIAD2, TMEM235, IGSF6, UMPS, LINC00847, SLC25A5, FTCDNL1, LOC613038, SMUG1, PLPP4, ZNF584, SELENOS,
ITM2A, LRRC15, NDUFV1, ADORA3, MRPL23, TRAM1L1, CFC1, NFU1, SPART, TSGA13, KRTAP10-8, UPK3A, CUTA, RPS29, RPL23, LOC100418883, LRRCC1, BIN1, C1QA, FDX1, CXCL5, NDUFAF5, SYNGR3, HTRA2, C16orf95,
MRPL22, MPPE1, BSCL2, AKR7A3, HMGB3P24, SHISA4, SAP30, ADIPOR2, NOMO1, RPL3L, CCT6B, DDX21, MYCN, AKR1A1, PGAM4, DDT, SHARPIN, CAMTA1, ULBP1, BCKDHA, CIAPIN1, AAMP, MRPS28, LIN52, UQCRH,
CEACAM20, LSM10, NUBPL, SNHG11, PHKG2, TMSB4Y, PPP2R2A, LOC729859, KEAP1, STMN4, SPIN2B, RNF114, SPR, SNRPE, ZDHHC4, PAICS, LIN7B, OR6X1, TSPO, PRDX2, HLA-F-AS1, TAS2R50, LOC728739, SLC18A1, VKORC1,
EPHX3, SMIM7, GAD1, ARPC3P3, RBPJP6, PEPD, CD7, SLC25A5P1, HSPE1P7, LY6G5C, OAT, OPALIN, RPSAP15, APBB1IP, ACOT7, LOC286359, EPB41L4A-AS2, RABGGTA, HLA-K, TLX2, RPL24, SPIN2A, INPP1, NTMT1, SLC38A8,
CLN8, EMC7, SYCE3, ZNF431, ZNF550, TMEM134, BUD23, CCR1, TRAPPC13, SOX14, POLR3K, KDM4D, HPGDS, LOC646719, SEC23B, SUCLG1, CBR1, MSRB2, SCO2, PRR4, EIF2B5, BLVRA, TSR1, PGS1, PARVG,
SET, MORF4L1, SP5, TPT1P4, NR1H2, RSL24D1P11, TTYH2, POLR2G, FRK, DHRS7, ZNF287, GMFG, PEMT, ZNF622, TCHH, LY86, ATG3, CD33, POP4, RNASET2, LOC440292, MUC3A, GET3, ZNF649, MAPKAPK5-AS1,
LSM1, CSRP1, PIN1, TNFAIP6, PRMT2, SF3B5, WASHC5, LOC284009, NDUFS5P2, AKTIP, ADH5, FAHD2A, DNAJC19, ATP5MC2, CD37, HLA-H, HIGD2A, LOC100289290, DDX24, POLR2E, NDUFA1, PKD1L2, RPSAP9, SETSIP, PHPT1,
GREM2, MLH3, CRABP1, UNC50, P2RX6P, DPP3, CUTC, SCAND1, LAIR1, RHBDL2, SLC11A2, MIF4GD, NMBR, MRPL15, KLHL32, TMEM82, PTS, LOC729313, GPR78, CYTH4, PEX11G, IDH3B, SLC37A2, TTC23, P2RY12,
ZNF24, BMI1, SLC6A8, EIF2B1, TFAMP1, SLC5A12, ISOC2, KIFC3, LMF1, PWP2, SOWAHD, ERICH5, SLC35D2, UQCRHL, DGUOK, AKR1B10P1, TNFSF10, FMO4, RBP7, CX3CR1, CDC20, HLA-B, HCK, SLC16A14, RGS18,
UFD1, FCRL5, TACO1, ZZZ3, NPC1, NSG1, MAL, SRP9, NRDC, CD82, MRPS14, AKR7A2, CD53, NDUFV2, USO1, TRPV6, LOC100128164, AURKAIP1, SNX33, PHF19, DOLK, ALG1, ZNF185, LRATD2, NDUFB10,
COX7C, BCAP31, FBN1, PSMA1, THAP4, LST1, ACAA2, HNRNPA1P60, PCLAF, STOML2, JAM3, TUFM, PEX7, ALG14, LACTBL1, RTRAF, PSMB11, SLCO1A2, SOX10, NUDCD2, ALKBH1, PYY, FOLH1B, LPCAT2, EEF1AKMT1,
NDUFB7, SSU72P1, CPQ, KRTAP10-11, PGK1, IRAG1-AS1, POLR2J4, OTUB1, PIM3, BTF3, MYG1, S100A11, TRAP1, TMEM184C, EIF3LP3, GDF5, CD83, KLRC3, ZNF470, PRMT5, CD27-AS1, NDUFB5, PEF1, CYB5R2, RPL23AP82,
CCL3L1, PUDP, LINC00626, COQ5, ATP1A1-AS1, LYL1, JKAMP, SOCS6, THEM6, XRCC6P5, WDR7, RPL35, PLA2G6, SELPLG, LINC01260, TBCA, DCUN1D4, CNIH4, CLEC4M, ABCC6, PIGF, CA2, FBXO28, GOLGA7, VDAC3,
OSBPL7, NABP2, SPOCK3, FBXO7, PDE6B, PAQR6, MKRN3, FAM229B, COA4, RPS26P11, TMEM91, TMCO2, LMO1, ZNF114, SEPTIN8, PRY2, TMEM179B, BOLA3, PRKCQ-AS1, TIMM17A, PRDM13, NPM1P39, FAM8A1, ATG4C, ITGAE,
C11ORF48, TCL1B, AGBL5, SGCE, TAX1BP3, SNRPD2P1, HSD17B8, B3GNT9, SLAMF8, ZFYVE16, ATP13A5, ANAPC5, VMA12, CTSL3P, TMBIM4, CLN5, GATA3, CNP, SLC35B1, ADISSP, GMPR, TYMSOS, ANP32BP1, F11, MRPL46,
ARIH2OS, TDP1, OR1E2, BUD31, POLR1C, POLE4, LRRC23, CCNH, LRRC24, HAX1, PRDX4, TAAR2, ZNF565, C1DP3, TMCO4, MITD1, MKKS, LALBA, ECSCR, TIMM21, SNX9, SCYL1, TICAM2, ANKRD44, IGBP1,
GSTT1, PTRH2, B3GAT3, TMEM218, HSPA8, FECH, RPS5, QKI, HAT1, RHOG, NKX6-1, ZNF43, ZNF775, CA14, TSEN15, PIGX, TAGAP, CCDC146, UQCRB, TBC1D2, C2, LOC148709, LOC642661, TIMM9, TIMMDC1,
YIPF3, TNNI3, ACTG1P4, SNRPCP2, ASMTL, KLHL33, GFI1B, EMC3, MED7, ZNF812P, MTERF1, SEC61A2, SLC35G2, FAM50B, CFAP90, OR6Q1, DRAP1, SLC25A35, LILRB4, ZNF383, GIMAP8, GAL3ST1, TOMM6, IMMT, PPP2R3C,
PAQR5, AKR7L, ICMT, CTNS, SLC25A4, MRPS31, CREB5, CCL3, PSME3IP1, CYP17A1, PHYHIPL, SLC31A2, NPR1, SPHK1, CGB2, SERF1A, SIGLEC6, PSMD4, ABHD17B, LINC00977, PNPLA4, TCEAL6, CCDC177, EAPP, DCTPP1,
RAG1, MTMR10, VRK3, COPS4, ZNF733P, RSRC1, TREML1, KCNH8, TRMT5, EEF1G, HPN, CYC1, POLR2B, CDADC1, CSGALNACT2, SYK, SMARCAL1, PLEKHH1, AIMP2, AKAP19, TOMM7, CMTM5, UPRT, IRF8, ZNF414,
H4C2, PTPN6, NECTIN2, HS3ST3A1, RTL4, FEZ1, FYB1, LOC100287015, C12orf57, BLVRB, MINDY1, KIF12, UNC5B-AS1, SLX1A, CNOT8, MYOT, CCSER2, LGALS7B, STYXL1, NANS, ZNG1F, FCER1G, AZGP1, MND1, TIMM10,
POLD4, NUBP2, LINC02897, NTPCR, TCF7L2, HLA-DMA, TRIM35, SPEM1, TPGS1, IGFBP6, IPPK, TRAPPC1, CYBB, SPAG7, RNF14, VWA5B2, SLC25A45, NKX1-2, PEX3, OXT, FAM86DP, DERA, ADAM21, FCN3, CYP27A1,
GGNBP2, ZNF614, GIMAP5, ZNF20, CISD1, FCHSD2, SULT1C2, BPGM, IFI44L, MRPS21, NUP133, APOD, SLC25A14, OGFOD2, FAM162A, PLOD1, QDPR, LYPD6B, CRB3, ZNF488, PPA2, PRSS53, LARP6, ARL6IP5, PPFIBP2,
SLC2A5, MRPS18B, INHBE, CD22, DPEP2, ANP32B, HCAR3, NPRL2, SPIB, MYL12A, ESRRB, GNRH2, ZSCAN2, MRM1, TMEM203, LCNL1, IGFLR1, TMEM230, TMEM42, DHRS7B, SPCS2, PLAC4, NHLRC3, CTSV, RARRES2,
GLDN, LOC100288788, PIP4P2, BTBD16, RPL26, WNT3A, ZNF648, ZMAT5, MRPL20, KCNK7, CORO1B, AP1S2, LPAR5, CKLF, POLR1F, PRSS57, KRTAP5-2, RALY, PACC1, SACK1E, BAG1, TRIM59, EIF1AY, ERP29, LOC344382,
TULP4, RBIS, MDH2, RUVBL2, FNDC11, APBB3, FFAR1, CAPN3, ESM1, RAB4A, OSTCP1, OR2H1, INPP5K, NPBWR1, TATDN1, CDHR2, RPL37, B4GALT7, PLAAT3, LAYN, LOC148413, KCNQ1, POU4F1, ZNF718, DMXL1,
ENDOU, RAD17, COMT, SNX8, DBNDD2, HLA-L, RPL15, SYVN1, CAPZA2, ZNF962P, RHBDF2, PITHD1, RABEPK, HIF1AN, SRPRB, VSIR, MARCHF11, LIG1, TWSG1, ANKRD13C-DT, WFDC10A, ATP13A1, LIPT2, SAMSN1, SHH,
SCAMP1-AS1, KRTAP5-4, IDI1, SPRYD7, GSC2, IARS2, HRAS, CNPY2, CNTNAP4, COX5B, RPL10A, SNF8, ZDHHC11, KCNA5, SERTAD4-AS1, EOLA1, RPL39, C7orf25, IFI35, LTBP2, PEX2, NKX2-3, GNAI2, COX7B, UFSP2,
HPR, ZNF737, TBXAS1, PTP4A2, AAMDC, ZFAS1, GNAI1, ARIH2, TMEM40, FABP4, AXDND1, PRR34, MSLNL, MVB12A, GATA2, PHF23, RAMP3, TRAPPC2B, TMEM79, RPP25, FTHL17, WT1-AS, KRTAP4-1, RAP1A, SDHAP1,
GUCA2A, GIMAP6, MOSPD3, ATP5PO, SNX6, GCLC, ZNF581, GIMAP7, ATP5IF1, TTLL9, ZNF766, HLA-DQB2, FCHO1, OVOS1P, ZNF205, CYP4A11, PNPLA6, ASIC4, ACAT2, BRI3, HRCT1, ENO1, ENPP4, KIF4A, CHURC1,
PRSS56, C19orf18, YARS1, KRTAP5-10, NSA2, VCY, SLC6A3, RAP1GDS1, CTSLP6, KRTAP6-1, STXBP6, ITPRIP, C6orf136, HADH, SUN5, LAMP2, IPO13, SPAG9, LOC145783, ZNF319, LOC100130256, MYL5, ARFGAP2, MRPL21, PTGES2-DT,
FLJ44635, CHST9, CD6, LAMTOR1, RPL7, CSTB, E2F2, DERL3, CTSH, CFAP46, CDX1, CLDN15, CTSS, ESAM, TEDAR, DCXR, TWF1, HMGN2P46, ZNF107, LOC100270746, NUDT16, ATP6AP1, ACTA1, TEX261, SOX3,
CHTF8, NPPB, RELT, INSIG2, PDHB, CHRNA1, GABARAPL3, ZBED3, PRKRA, CXCR1, COQ6, OR2T33, CRACR2B, PGM1, DGCR6, H1-1, LINC00957, SLC49A3, AMBP, SEMA4D, TNNC2, PUF60, SNRPC, LRRC41, PRR13,
YPEL5, LINC00602, LDHC, GPIHBP1, USP16, KRT38, GAD2, PTAFR, CNOT10, ZNF227, RANGRF, ABCF3, MVP, KIAA1958, SLC6A16, RHCE, TRMO, SPSB4, CYP7B1, DHCR7, LPAR1, TSR3, BRD7, STAC3, TF,
TUSC1, RLN3, PLOD3, CROCCP3, DNAJB2, SPNS3, CD3E, AMH, EIF5B, LONP1, DNAI1, RNASE1, RUNX1-IT1, ZNF99, PLCL1, MAP3K19, LRIG3, C19orf73, MTX1, PPIE, HMX3, PAX4, ARRDC2, RIMOC1, IFITM4P,
NPFFR1, AKR1B1, GGACT, IFI6, SLC25A5-AS1, TNP2, SMPD1, PNKD, NDN, DDO, H3C10, GCA, PHGR1, TRIM23, LETMD1, LY6G6C, COL9A3, NDUFB3, XCR1, TUBA3D, NUDT1, PRR21, SSR4, GNAI3, SUCLA2,
SFT2D1, HNRNPKP3, FAM228B, CMPK2, COXFA4L2, VPS28, MICOS13, COCH, SLC13A3, MYH7B, LHX9, KIFAP3, BOD1, ATRAID, SLC7A7, ERG28, ACSM2B, GPR146, TMEM98, PPIAL4A, ZNF85, EMC2, C1orf122, PSMA5, FAM107B,
SCIN, CLEC3B, KBTBD2, PLEKHG3, TMEM278, AUH, INAFM1, CAPRIN1, RAB11A, FUT7, CASP5, POP5, GBP1, C6orf15, TTC27, SBF1, PCED1A, CNIH1, SLC25A11, RUNX3, HMMR, COL4A5, MINPP1, ARV1, EBPL,
ANGPTL6, NUDT22, VRK2, GJB1, LOC646890, SLC35C1, NEU2, WARS2, HAUS6, EFHD1, DEFB118, SCAPER, LCE3B, ATPAF2, EVI5, TMEM260, HLA-DQA2, RNMT, CARS1, KLHL7, ZACN, TMEM88, SLC10A3, ACADS, NIPA2,
COMMD6, TXNDC17, SAP30L, CNTN2, TBXT, LHFPL2, KCNN4, PRR18, SLC25A39, MANBAL, NXPH1, DYNC1I2, OTX2, PSRC1, WBP2, ABCA6, CNOT7, SH2D3A, CDH19, LGI2, COPE, SEMA3B, BPIFB2, HIKESHI, PSKH2,
LOC643387, TRIM27, LOC388955, PRKAB1, TEX56P, VAMP3, PLEKHB1, CLTA, ZNF788P, KRTCAP2, WDR41, SMIM15, SLCO2B1, APH1A, MOG, H2AC19, ADGRG5, SNHG32, ADPRM, TMEM151A, FARSA, FBXL19-AS1, VBP1, IL1RAPL1, RPS4Y2,
ALKBH3, PPP1R2, CCDC163, ATP5MC3, ZNF705A, OR2A1, HOXB13, ANKRD33, PDE11A, TRIM22, RDX, CAPG, LOC100286946, C18ORF21, PSMG1, ADRB3, UQCR10, LOC100132831, CARHSP1, SGCB, TMEM50B, UQCR11, TMEM64, NKAPL, PSMD6,
CRYAB, HLA-J, SNX5, HACD4, PLAUR, RNF125, ERBB3, RTCA, ZNF799, SFTPC, RPS4X, TCL6, PLPPR1, TSEN34, HIGD1A, HNRNPCL1, SYPL2, PWAR5, DCAF10, PDPN, GALNT6, KCNE2, NOP10, ACAT1, TCN2,
CCDC25, CCP110, CRYGD, CACFD1, FCRL2, PPIA, KANK3, GTPBP4, CD72, POGK, UBE2DNL
